# SMIM15

Organism: Homo sapiens
Source: miEAA, NPInter mature

microRNAs (2):
hsa-miR-145-3p, hsa-miR-5195-3p
